# BIOCARTA_HES_PATHWAY

Organism: Rattus norvegicus
Source: MSigDB C2, Enrichment Map gene sets
Note: members projected from human orthologs

Genes (11):
Dll1 Dvl1 Fzd1 Gsk3b Hes1 Hes7 Hey2 Hnf1a Notch1 Notch2 Wnt1
